Gene list: Stargardt disease
Species: Homo sapiens
Database: Enrichr library Rare Diseases AutoRIF ARCHS4 Predictions
Set type: genes associated with a disease
Resource: https://amp.pharm.mssm.edu/geneshot/

Genes (200):
ABCD1, ACSL1, ADAP2, ADGRE2, AMPD3, ANXA5, AP5B1, APOL2, APOL6, AQP9, ARAP1, ARHGAP31, ARHGEF11, ASAH1, ATP6V1B2, BACH1, BCL3, C1QA, C1QB, C1QC, C1RL, C1S, C2, C3AR1, C5AR1,
CCR1, CCR5, CD14, CD163, CD63, CD68, CEBPB, CFB, CHST15, CLEC4E, CMKLR1, CPQ, CREG1, CSF1R, CTSA, CTSB, CTSD, CTSL, CTSS, CTSZ, CXCL16, CYBB, CYP27A1, CYP4F3, DENND5A,
DHX58, DRAM1, EHD1, ELL, EMILIN2, ENG, FCGRT, FLVCR2, FNDC3B, FTL, FURIN, GAA, GAK, GBA1, GCH1, GK, GNS, GPR137B, GPR84, GRINA, GRN, H6PD, HCK, HEXA, HEXB,
HNMT, ICAM1, IER3, IFI30, IFNGR2, IGF2R, IL13RA1, IL17RA, IL6R, IRAK2, ITGAX, KYNU, LACTB, LAMP1, LAP3, LHFPL2, LILRA6, LILRB1, LILRB2, LILRB3, LILRB4, LILRB5, LITAF, LRP10, LYN,
MAN2B1, MAPKAPK2, METRNL, MGAT1, MOB3C, MSC, MVP, MX2, MYO9B, NAGLU, NCF2, NFKB2, NINJ1, NPC1, NPL, NUCB1, OGFR, OSCAR, OSGIN1, PACSIN2, PARP14, PFKFB3, PIK3AP1, PIK3R5, PILRA,
PLA2G7, PLAUR, PLD1, PLEKHM2, PLEKHO2, POR, PPARD, PRKCD, PSAP, PTAFR, PXDC1, RAB20, RASSF4, RIPK1, RNF19B, RXRA, SBNO2, SCPEP1, SERPINA1, SERPING1, SIGLEC1, SIGLEC9, SIRPA, SLC15A3, SLC43A2,
SLC6A6, SLC7A7, SLCO2B1, SNX9, SOD2, SPHK1, SPI1, SPSB1, SQOR, SQSTM1, SRC, STAB1, STAT2, STAT6, STK40, STOM, SUSD6, TBC1D2B, TCIRG1, TEP1, TFE3, TGOLN2, TICAM1, TLN1, TLR2,
TLR4, TLR8, TMBIM1, TMEM127, TMEM63B, TNFAIP2, TNFRSF14, TNFRSF1A, TNFRSF1B, TNIP1, TNS3, TOM1, TPP1, TRIM25, TYMP, UNC93B1, VASP, VNN1, VSIG4, WDR81, ZC3H12A, ZFYVE26, ZMYND15, ZNFX1, ZSWIM8
